G46524LG
Homo sapiens, Enrichr library GlyGen Glycosylated Proteins 2022

Set type: proteins carrying a glycan
Resource: https://www.glygen.org/

Genes (50):
- PTGDS (prostaglandin D2 synthase)
- ASAH1 (N-acylsphingosine amidohydrolase 1)
- STT3B (STT3 oligosaccharyltransferase complex catalytic subunit B)
- HPX (hemopexin)
- SCGB2A2 (secretoglobin family 2A member 2)
- SLC39A6 (solute carrier family 39 member 6)
- SERPINA1 (serpin family A member 1)
- GUSB (glucuronidase beta)
- CSN1S1 (casein alpha s1)
- TF (transferrin)
- BGN (biglycan)
- OLFML3 (olfactomedin like 3)
- CFH (complement factor H)
- APOH (apolipoprotein H)
- LAMP1 (lysosome associated membrane protein 1)
- POSTN (periostin)
- FN1 (fibronectin 1)
- ERV3-1 (endogenous retrovirus group 3 member 1, envelope)
- DSC2 (desmocollin 2)
- LTF (lactotransferrin)
- VCAN (versican)
- ZG16B (zymogen granule protein 16B)
- GGH (gamma-glutamyl hydrolase)
- ELAPOR1 (endosome-lysosome associated apoptosis and autophagy regulator 1)
- CP (ceruloplasmin)
- LGALS3BP (galectin 3 binding protein)
- CTSC (cathepsin C)
- ITGA2 (integrin subunit alpha 2)
- SCARB2 (scavenger receptor class B member 2)
- ITIH2 (inter-alpha-trypsin inhibitor heavy chain 2)
- AZGP1 (alpha-2-glycoprotein 1, zinc-binding)
- CD44 (CD44 molecule (IN blood group))
- LUM (lumican)
- SSR1 (signal sequence receptor subunit 1)
- ASPN (asporin)
- PSAP (prosaposin)
- HRG (histidine rich glycoprotein)
- ERBB2 (erb-b2 receptor tyrosine kinase 2)
- ITGAV (integrin subunit alpha V)
- COL12A1 (collagen type XII alpha 1 chain)
- VIL1 (villin 1)
- DCN (decorin)
- PLOD1 (procollagen-lysine,2-oxoglutarate 5-dioxygenase 1)
- PIP (prolactin induced protein)
- UMOD (uromodulin)
- COL6A2 (collagen type VI alpha 2 chain)
- MBTPS1 (membrane bound transcription factor peptidase, site 1)
- HP (haptoglobin)
- FGB (fibrinogen beta chain)
- GFRA1 (GDNF family receptor alpha 1)
